Disease: hyposulfatemia with skeletal dysplasia
Species: Saccharomyces cerevisiae S288C
Database: Alliance of Genome Resources disease annotations
Description: An inherited metabolic disorder characterized by reduced plasma sulfate levels, increased urinary sulfate excretion, and skeletal dysplasia, including proportionate short stature, epiphyseal abnormalities and metaphyseal flaring, and vertebral irregularities with kyphosis, lordosis, or scoliosis that has material basis in homozygous or compound heterozygous mutation in the SLC13A gene on chromosome 7q31.
Identifier: DOID:0070795
Synonyms: HSSD
Parent terms: is a autosomal recessive disease; is a spondyloepimetaphyseal dysplasia; is a inherited metabolic disorder
Evidence codes: IEA electronic annotation

Associated genes (3):
- PHO87 (SPX domain-containing inorganic phosphate transporter): implicated via orthology, IEA based on SLC13A1 (Hsa)
- PHO91 (Pho91p): implicated via orthology, IEA based on SLC13A1 (Hsa)
- PHO90 (SPX domain-containing inorganic phosphate transporter): implicated via orthology, IEA based on SLC13A1 (Hsa)
